XXYLT1 (Homo sapiens): relations recorded in curated interaction databases

XXYLT1 interacts with BCL2 (BioGRID) [PMID 33961781]; BORCS6 (BioGRID) [PMID 33961781]; CANX (BioGRID) [PMID 35271311]; CCNF (BioGRID) [PMID 36114006]; CLYBL (BioGRID) [PMID 33961781]; CUL3 (BioGRID) [PMID 35563538]; CUL4A (IntAct/BioGRID) [PMID 21145461]; DCP2 (BioGRID) [PMID 33961781]; EGLN3 (BioGRID) [PMID 26972000]; ELAVL1 (BioGRID) [PMID 19322201]; FAM20C (BioGRID) [PMID 32149426]; FFAR1 (BioGRID) [PMID 33961781]; GXYLT1 (BioGRID) [PMID 33961781]; HAUS7 (IntAct/BioGRID) [PMID 28514442, 33961781]; HIF1AN (BioGRID) [PMID 26972000]; HNRNPL (BioGRID) [PMID 28611215]; HTR1B (BioGRID) [PMID 33961781]; IZUMO1 (IntAct/BioGRID) [PMID 28514442]; LMBR1L (BioGRID) [PMID 31073040]; LRRC59 (BioGRID) [PMID 34079125]; MINDY2 (IntAct/BioGRID) [PMID 26186194, 28514442]; MLST8 (BioGRID) [PMID 33961781]; MOV10 (BioGRID) [PMID 22658674]; MPP1 (BioGRID) [PMID 33961781]; MYC (BioGRID) [PMID 35013218].
XXYLT1 interacts with MYCN (BioGRID) [PMID 35013218]; NCAPH2 (BioGRID) [PMID 33961781]; NDUFB8 (BioGRID) [PMID 33961781]; NOTCH2 (BioGRID) [PMID 33961781]; NXF1 (BioGRID) [PMID 22658674]; PDCD2L (BioGRID) [PMID 33961781]; PLAA (BioGRID) [PMID 33961781]; PLD4 (BioGRID) [PMID 35007762]; PRMT3 (BioGRID) [PMID 33961781]; RNF123 (BioGRID) [PMID 29676528]; SAAL1 (BioGRID) [PMID 33961781]; SCN3B (IntAct/BioGRID) [PMID 28514442, 33961781]; SEC61B (BioGRID) [PMID 34079125, 35271311]; SHMT2 (BioGRID) [PMID 22658674]; SLC30A1 (BioGRID) [PMID 33961781]; SPG21 (BioGRID) [PMID 33961781]; TGOLN2 (BioGRID) [PMID 35696571]; TMED10 (BioGRID) [PMID 35271311]; TMEM106B (BioGRID) [PMID 33545068]; TNPO3 (BioGRID) [PMID 33961781]; TOP3B (BioGRID) [PMID 35748872]; TRIM67 (BioGRID) [PMID 36215168]; TYSND1 (BioGRID) [PMID 33961781]; USP15 (BioGRID) [PMID 33961781]; VAPA (BioGRID) [PMID 34079125].